Organism: Drosophila melanogaster
Source: FlyBase gene groups

Members (6):
- rho (rhomboid)
- rho-4 (rhomboid-4)
- rho-6 (rhomboid-6)
- rho-7 (rhomboid-7)
- ru (roughoid)
- stet (stem cell tumor)

Gene group: Rhomboid proteases (RHOM)
Identifier: FBgg0000957
Parent terms: subgroup of Serine peptidases (SPEPT); subgroup of Rhomboid-like proteins (RHOM-L)
